primary ciliary dyskinesia 43
Homo sapiens, Rat Genome Database disease ontology annotations

A primary ciliary dyskinesia characterized by reduced generation of multiple motile cilia, onset of respiratory insufficiency soon after birth, recurrent upper and lower respiratory infections,variable infertility, and laterality defects in about half of patients that has material basis in heterozygous mutation in FOXJ1 on chromosome 17q25.1.

Identifier: DOID:0111856
Synonyms: CILD43; FOXJ1-RELATED DISORDER; primary ciliary dyskinesia 43 with or without situs inversus
Parent terms: is a autosomal dominant disease; is a primary ciliary dyskinesia
Evidence codes: IAGP association of genotype and phenotype; ISS sequence or structural similarity

Genes annotated directly (1):
- FOXJ1 (forkhead box J1): IAGP from ClinVar; IAGP from OMIM; IAGP from ClinVar PMID:25741868; 3 more
